GO term: protein homooligomerization
Species: Candida albicans SC5314
Database: Gene Ontology annotations
Description: The process of creating protein oligomers, compounds composed of a small number, usually between three and ten, of identical component monomers. Oligomers may be formed by the polymerization of a number of monomers or the depolymerization of a large protein polymer.
Identifier: GO:0051260
Synonyms: protein homooligomer assembly; protein homooligomer biosynthesis; protein homooligomer biosynthetic process; protein homooligomer formation
Parent terms: is a protein complex oligomerization
Aspect: biological process
Evidence codes: IEA electronic annotation

Genes annotated directly (1):
- CAALFM_C402520CA (uncharacterized protein): acts upstream of or within, IEA
